# ZBTB16 human tf ARCHS4 coexpression

Organism: Homo sapiens
Source: Enrichr library ARCHS4 TFs Coexp
Set type: genes whose expression correlates most with the named gene across public RNA-seq samples
Resource: http://amp.pharm.mssm.edu/archs4

Genes (299):
ABCA6, ABCA8, ABCA9, ABRA, AC004980.8, AC007325.4, AC009060.1, AC013461.1, AC096949.1, AC124914.3, ACACB, ACOT11, ACTBP6, ACTN2, ADAMTSL3, ADPRHL1, ADSS1, AGBL1, AKAP13, ALPK3, AMPD1, ANKRD2, ANKRD23, AOPEP, AP000769.1,
APOBEC2, ART1, ART3, ASB11, ASB2, ASB5, ASH1L, ATF7IP2, ATP2A1, ATP9B, B4GALNT2, BAZ2B, BLTP1, BTNL9, C10orf71, CA3, CA6, CACNA1C, CACNA1S, CAND2, CAPN3, CASQ1, CAT, CCDC125, CD300LF,
CH17-472G23.4, CICP14, CKMT2, CLIC5, CMYA5, COL4A3, COQ8A, CORO6, CRY2, CSRP3, CTNNA3, CYP3A5, DAPK2, DCAF6, DCST2, DEPTOR, DES, DGLUCY, DHRS7C, DMD, DUSP1, DUSP29, ECHDC2, EFCAB12, ENO3,
EPC1, ERN1, F8, FAM228B, FBP2, FBXO32, FBXO40, FHL1, FILIP1, FILIP1L, FITM1, FKBP5, FOS, FRY, FSIP2, FYCO1, GALNT15, GGTA2P, GPD1L, GTF2IRD2B, HECTD4, HERC1, HERC2P9, HHATL, HJV,
HMCN2, HOMER2, HRC, HTN1, HTN3, IGLL1, ITGA9, IYD, JPH2, KBTBD12, KCNB1, KCNJ11, KCNJ12, KIAA0825, KIAA1328, KLF15, KLF6, KLF9, KLHL24, KLHL31, KLHL40, KLHL41, KLRB1, LAMA2, LCN1,
LDB3, LMAN1L, LMCD1, LMOD1, LMOD2, LPP, LRRC2, LRRC30, LRRC39, MANSC4, MB, MLIP, MLXIP, MSS51, MTCO1P28, MTRNR2L1, MUC6, MYADML2, MYBPC1, MYBPC2, MYF6, MYH1, MYH11, MYH2, MYH7,
MYH7B, MYL1, MYL2, MYL3, MYLK2, MYLK3, MYLK4, MYO18A, MYO18B, MYOM1, MYOM2, MYOM3, MYOT, MYOZ1, MYOZ2, MYOZ3, MYPN, N4BP2L2, NEB, NECTIN4-AS1, NEDD4, NOS1, NOTCH4, NPY6RP, NR4A1,
NRAP, NT5C1A, OBSCN, OR51C1, OR51E2, OTUD7B, PDE4DIP, PDLIM3, PDLIM5, PEAK1, PEBP4, PER1, PERM1, PFKFB1, PFKM, PGAM2, PGM5, PKHD1L1, PLEKHM1P1, PLIN5, PLPP7, POTEG, POTEI, POTEM, PPARGC1A,
PPDPFL, PPP1R12B, PPP1R3A, PPP1R3C, PRB1, PRB2, PRB3, PRB4, PRH1, PRH2, PRKAA2, PRKAG3, PRR4, PRSS42P, PRSS57, PTGES3L, PTPRB, PYGM, RALGAPA1, RALGAPA2, RASEF, RBM24, RILPL1, RP11-1023L17.1, RP11-124L9.1,
RP11-124L9.2, RP11-1280N14.3, RP11-766F14.2, RP11-95M15.2, RPL3L, RPL7P3, RYR1, RYR3, SCN4A, SEMA6C, SGCA, SLC26A7, SLC45A3, SLC7A5P2, SLMAP, SLN, SMCO1, SMOC2, SMPX, SMR3B, SMTNL1, SMTNL2, SMYD1, SORBS1, SPEG,
SPTB, SRL, STAC3, STAG3L3, STARD9, STATH, STYXL2, SVIL, SYNE1, SYNM, SYNPO, SYNPO2, SZT2, TCAP, TCEA3, TIGD1, TMEM14EP, TMEM182, TMEM38A, TMOD4, TNNC1, TNNC2, TNNI2, TNNT1, TNNT3,
TNS1, TNS2, TNXB, TRDC, TRDN, TRIM54, TRIM63, TRIM7, TRIM72, TSC22D3, TTC7B, TTN, TXLNB, UNC45B, USP13, USP54, VPS13B, VPS13D, VWA8, WTIP, XIRP1, XIRP2, ZFP36, ZNF106
